PRRSV SD 01-08: curated Gene Ontology annotations
Source: UniProt-GOA
Evidence codes: EXP inferred from experiment; IDA direct assay; ISS sequence or structural similarity

viral translational frameshifting (biological process, GO:0075523)
- A0MD28 (Replicase polyprotein 1ab): involved in, IDA PMID:24825891

host cell cytoplasm (cellular component, GO:0030430)
- A0MD28: located in, EXP PMID:23043113; located in, ISS

host cell endoplasmic reticulum (cellular component, GO:0044165)
- A0MD28: located in, ISS

host cell membrane (cellular component, GO:0033644)
- A0MD28: located in, ISS

host cell nucleus (cellular component, GO:0042025)
- A0MD28: located in, ISS

ATP hydrolysis activity (molecular function, GO:0016887)
- A0MD28: enables, ISS

cysteine-type deubiquitinase activity (molecular function, GO:0004843)
- A0MD28: enables, ISS
